Kinase: RPS6KA4 (ribosomal protein S6 kinase A4)
Species: Homo sapiens
Database: KEA3, PhosphoSitePlus 2021 library
Content: substrates from PhosphoSitePlus

Substrates (4):
- RPS6KA4 (ribosomal protein S6 kinase A4)
- ATXN1 (ataxin 1)
- CREB1 (cAMP responsive element binding protein 1)
- RELA (RELA proto-oncogene, NF-kB subunit)
